Transcription factor: TGIF2LY (TGFB induced factor homeobox 2 like Y-linked)
Species: Homo sapiens
Database: ChEA3 tissue library, other lower GI
Content: genes co-expressed with the factor in samples of this tissue

Co-expressed genes (300):
APOOP2, CST9LP1, CXCL1P1, CYP2A7P1, DEFB125, KRTAP4-3, LCE1F, OR4A5, OR4Q3, OR6C70, OR6C74, RP11-298E10.1, RP11-321E2.2, RP11-44I10.5, RP11-472G23.3, RP11-555K2.1, RP11-65B23.5, RP13-177J6.1, RP13-177J6.2, RP13-34L8.8, SAGE4P, TRAPPC2P9, XKRY, MED15P1, OR4C16,
RP13-238N7.2, RP11-232D9.2, SAPCD2P1, CTC-457E21.4, S100A7P3, RP1-298M8.1, RP11-439K3.4, MED28P4, KRT8P27, OR7G2, OR10J1, OR4D8P, OR2J1, TAAR2, OR10H2, OR10A7, RPS19P6, RTP2, PRAMEF18, OR2T12, HAUS1P2, NIP7P1, AC079776.6, RP11-228G3.1, CTD-2309H9.4,
RP4-753D5.3, OR9I1, EXTL2P1, RCC2P5, BMP6P1, KRTAP4-4, AC005722.4, ROBO2P1, OR10G3, OR1A1, TRBV20OR9-2, RP11-51C14.1, KRTAP19-3, TFAP2D, OR7E160P, OR5M4P, MTCYBP27, OR8U3, RP1-43O17.1, KRTAP10-9, OR4K2, OR8K1, PRAMEF30P, SSX19P, OR4K1,
OR51F3P, NIPA2P2, OR11G2, CTC-499B15.1, DEFB128, OR9K2, OR2V2, RP11-638O6.1, TRIM51CP, AK4P2, SSX9P, CTD-2343P13.1, PDHA2, OR5I1, OR5T3, RP13-150K15.1, GSC2, OR5H1, MKNK2P1, RP11-144A16.3, OR4N5, XKRYP7, OR4C6, OR1D2, OR10X1,
OR52A5, CDY2A, OR5H2, RP11-163O19.10, AL031601.5, OR5K4, OR4B1, RP11-1396O13.15, CEP57L1P1, NANOS2, OR4C45, OR2G2, SPATA31A1, FSHB, OR2M1P, CXorf66, KCNA10, RP13-177J6.3, AC007560.1, SLC25A20P1, OR51F1, IGLJ7, RP11-274J15.2, GEMIN8P2, IGHV2OR16-5,
OR8J3, PRAMEF31P, HSPA8P13, IGKV3OR22-2, OR4A11P, OSBPL9P3, RP11-1072N2.4, RP11-593P24.4, RP11-5P18.3, VN2R9P, IL9RP2, MRGPRG, TRBV21OR9-2, UBFD1P1, RP11-335F8.2, OR5BC1P, HIGD1AP3, CTC-360J11.5, SSU72L3, ELL2P4, RPEP5, NDUFA5P12, RP11-20I6.1, OR8D2, IGHVII-74-1,
RP11-572H4.1, ABC12-47043100G14.2, ABC8-43014700C16.1, ABC9-43961700F1.1, ABHD17AP7, AC004074.4, AC004866.1, AC004911.2, AC005042.1, AC005176.3, AC005626.3, AC006070.12, AC006133.3, AC006335.10, AC006335.6, AC006366.3, AC006499.9, AC006548.26, AC006989.2, AC007274.2, AC007274.5, AC007322.1, AC007322.3, AC007322.5, AC007322.7,
AC007742.3, AC007967.3, AC008173.1, AC008622.1, AC008641.1, AC008746.9, AC008984.5, AC009121.1, AC009161.1, LINC03052, AC009237.4, AC009237.6, AC009480.4, AC009491.1, AC009892.2, AC009945.4, AC009947.2, AC009947.5, AC009969.1, AC010086.5, AC010141.4, AC010141.6, AC010141.8, AC010154.2, AC010468.3,
AC010518.2, AC010518.3, AC011233.2, AC011380.1, AC012078.2, AC012363.1, AC013403.13, AC013442.1, AC015818.6, AC016734.1, AC017019.1, AC017080.1, AC018880.2, AC018892.8, AC018902.1, AC022210.1, AC023274.4, AC026449.1, AC027124.3, AC037482.2, AC053503.2, AC055866.1, AC063956.1, AC063956.2, AC069157.1,
AC069499.1, AC073130.2, AC073143.1, AC073987.2, AC074033.1, AC078974.2, AC079150.2, AC079907.1, AC083939.1, AC087499.8, AC087651.2, AC090955.5, AC091304.1, AC092578.1, AC097463.2, AC097499.2, AC098784.1, AC103563.3, AC103563.6, AC104581.1, AC105009.1, AC105443.2, AC106883.1, AC107399.1, AC109638.1,
AC112719.1, AC114755.2, AC114814.2, AC126407.1, AC127391.3, AC133104.2, AC136352.1, AC137675.1, AC139712.1, AC140725.8, ACTR3BP6, AE000659.41, AF196972.10, AF228730.5, AF254982.2, AF277315.19, AGPAT5P1, AKR1B1P4, AL031601.4, AL049872.1, AL050303.12, AL133475.1, AL135842.1, AL138751.1, AL158839.1,
AL162151.3, AL162426.1, AL356135.1, AP000350.8, AP000351.4, AP000457.2, AP001342.1, AP001888.1, AP006288.1, ARF4P3, ARL2BPP10, ART2BP, ATG4AP1, ATP6V0E1P4, B3GNTL1P2, B4GALNT2P1, BOD1P2, BPY2DP, BRK1P2, BTG4P1, BX682235.1, C2orf69P4, CA5AP1, CCDC166, CCDC34P1
